MP_ABNORMAL_DIGASTRIC_MUSCLE_MORPHOLOGY
Mus musculus, MSigDB 2026.2.Mm, Mammalian Phenotype Ontology

any structural anomaly of the small suprahyoid muscle located below the body of the mandible, and extending, in a curved form, from the mastoid notch to the symphysis menti; it consists of two muscular bellies, an anterior and a posterior belly, united by an intermediate rounded tendon attaching to the hyoid bone through a fibrous loop; the two bellies have different embryological origins and are supplied by different cranial nerves

Exact source: MP:0013815

Members (5):
- Morc2a (microrchidia 2A)
- Npat (nuclear protein in the AT region)
- Hoxb1 (homeobox B1)
- Sh3pxd2a (SH3 and PX domains 2A)
- Ssr2 (signal sequence receptor, beta)
